microRNA set: ETFBKMT
Species: Homo sapiens
Database: miEAA, miRTarBase mature

microRNAs (1):
- hsa-miR-532-5p
